ZNF154 (zinc finger protein 154)
Homo sapiens, ChEA3 tissue library, skin

Content: genes co-expressed with the factor in samples of this tissue

Co-expressed genes (300):
ZNF713, FAM221A, ZNF382, ZFP14, SAG, CA5A, RP11-307A17.2, FRRS1L, RP5-1000K24.2, FAM227A, NPFFR1, HAMP, KIR3DX1, SSTR2, CHST6, PPP5D1P, ACBD7, FCAR, TOGARAM2, MCF2L2, SPATA6L, KIF6, CHRNA7, ZBTB8B, ZNF793,
ZNF8, ZNF556, ZNF383, CLNK, NLRP12, C5AR2, SCAI, UNC13C, ZNF665, CCDC30, GALR1, CTC-281F24.3, SPIB, TCF23, MORN3, EYS, MYT1L, ZBTB25, TPTE2P2, AC073065.3, TMEM213, ZNF844, C2orf81, CFAP92, PTCHD1,
CATSPERG, FFAR4, HCAR1, MPLKIP, MRPS17P1, SCIMP, ZNF829, TRIM73, NCMAP, PKD1L2, CTCFL, PLEKHD1, RP11-153M7.3, ZNF774, RPS6KA5, CEACAM22P, LINC02898, AP4S1, SCN3B, ZNF891, KLB, DRAXIN, MEFV, LY9, CYP1A2,
NIBAN3, TMC2, SLC11A1, SLC26A8, EFCAB12, ADGRG2, TSLIG3C, C2orf92, SLC60A2, ZNF506, CATSPERB, MYCBPAP, ZNF431, DACT3, ZNF785, CCDC198, SLC71A3P, OLA1P3, PDE6A, ZNF101, ATP1A4, ZNF674, TMEM266, WDR31, ZNF345,
NUGGC, BCL2L15, USHBP1, GLIPR1L2, PSPN, ABHD1, SLC35E3, LRIG2, F2RL3, ABHD18, RP11-286N22.8, SGSM1, LRRC57, MOBP, COL28A1, CRYBB2P1, RASGRP3, ADH4, KLRK1, NPAP1, IYD, CAPS, KCNE1, TTC16, PRR19,
CRX, AC016712.1, A1BG, CTD-2521M24.4, BEND2, FCRL2, PTGES3L, RNF125, MGAT4C, RP11-44F14.1, PDE4C, AK7, PTGR2, SLC1A6, ZKSCAN3, RP11-169L17.3, ZNF726, SLC25A45, PCDHA4, SERPINA10, PSMG4, AC156455.2, CTRC, SLC19A3, CDC20B,
ZNF169, CDKL5, C8orf34, CEP43, CFAP74, OR51E2, POU5F2, RIMS2, EFCAB3, ATF7IP2, TMEM78, GABPB2, ZNF599, RP11-586D19.1, NR5A2, CTD-2554C21.2, HTRA4, LUZP2, AC110926.4, SLC36A2, KCNG4, SLC28A2, RP11-58E21.1, ZNF557, ZNF430,
ZNF554, CCL28, EFCAB6, AKAP5, LHFPL5, PDZD7, RP11-77H9.1, ASB18, RP11-74M13.4, LAIR1, IL12RB1, RP11-52B19.10, GLB1L3, LDHAL6CP, BTNL9, RP1-274L7.4, SLC60A1, ZNF660, CHRNB4, ZNF765, YWHAQP5, CACNG8, AGBL4, SPIRE2, USP8,
LGSN, TLR10, ZNF385C, KBTBD12, LRRC74B, GPR82, PRND, FBXO24, HINFP, FAM9B, SPN, MPIG6B, AK9, CARF, ZNF19, ZNF677, SLC19A4P, SULT2A1, MBD5, C4orf36, ZNF766, SVOP, SMIM31, SV2C, GEMIN6,
RHBG, BMS1P1, SLC52A1, LINC03042, CFAP97D1, DRC8, OLA1P2, ADGRD2, LRTOMT, ZNF675, SCAND2P, MANSC1, L3MBTL4, YAF2, RGR, ANKLE1, CABP4, CATIP, RPLP0P2, RP11-15G8.1, SLC25A16, C4BPB, N4BP2L2, ACSM2B, TERB1,
TCAF2, IZUMO2, TFPI, XKR9, L2HGDH, ZBTB8A, RP11-111M22.2, SLC14A2, AGXT, MSANTD1, ABCC6, DHODH, ART4, FAM161A, KCNK3, CNKSR3, PRR27, LRRD1, ADAMTSL3, RORB, KCNA7, WNT9B, MAPT, ETFBKMT, ZC3H8,
ANKRD62, GTF2IRD2, PCDHGA8, PCDHGA6, STMND1, HDIP1, BNIP3P28, TMEM236, AP006285.1, AP006285.2, PDCD6IPP2, KCNV1, POU5F1B, ABRAXAS1, KLRD1, ZNF835, AGO3, CTB-134H23.3, LRRC36, DGKB, NWD1, ZIK1P1, STRC, DMAC2L, FBXL18
